Mesenchymal cell, Liver, Hepatocellular Carcinoma
Homo sapiens, CellMarker 2.0

Cell Ontology: CL:0008019
Papers: HNF4α regulates sulfur amino acid metabolism and confers sensitivity to methionine restriction in liver cancer. Nature communications 2020 (PMID 32770044)
Tissue: Liver
Condition: Hepatocellular Carcinoma

Marker genes (3):
- SNAI1 (snail family transcriptional repressor 1): experiment (PMID 32770044)
- COL3A1 (collagen type III alpha 1 chain): experiment (PMID 32770044)
- SNAI3 (snail family transcriptional repressor 3): experiment (PMID 32770044)
